# circadian rhythm

Organism: Candida albicans SC5314
Source: Gene Ontology annotations
Aspect: biological process
Evidence codes: IBA biological aspect of ancestor

Any biological process in an organism that recurs with a regularity of approximately 24 hours.

Genes annotated directly (1):
- CAALFM_C602580WA (RNA exonuclease): involved in, IBA

Identifier: GO:0007623
Synonyms: circadian process
Parent terms: is a rhythmic process
